Personality Disorders
Homo sapiens, Harmonizome dataset HuGE Navigator Gene-Phenotype Associations

Set type: phenotype
Association: gene-phenotype associations by automated GWAS curation
Measurement: genetic association by text-mining

Genes (41):
ADRA2A ADRB1 ADRB2 ADRB3 AFG3L2 AR BDNF CHRM2 COMT CREB1 CRHR1 CYP2D6 DBH DIRAS2 DRD2 DRD3 DRD4 GCH1 GSK3B HTR1A HTR1B HTR2A HTR2C HTT KCNIP4
KCNJ6 MAOA MAT1A MAT2A MTOR NOS1 PLXNA2 SCN8A SIGMAR1 SLC6A3 SLC6A4 SYNJ1 SYNJ2 TH TPH1 TPH2
